Organism: Homo sapiens
Source: Harmonizome dataset CTD Gene-Disease Associations
Set type: disease
Association: gene-disease associations by manual literature curation
Measurement: association by literature curation

Genes (7):
- MYLK2 (myosin light chain kinase 2)
- ACTC1 (actin alpha cardiac muscle 1)
- CAV3 (caveolin 3)
- SLC25A4 (solute carrier family 25 member 4)
- TNNC1 (troponin C1, slow skeletal and cardiac type)
- MYH6 (myosin heavy chain 6)
- MYH7 (myosin heavy chain 7)

Set: Cardiomyopathy, Familial Hypertrophic, 1
Link: http://ctdbase.org/detail.go?type=disease&acc=MESH:C566005
